Organism: Homo sapiens
Source: HumanCyc, ConsensusPathDB

Genes (4):
- MINPP1 (multiple inositol-polyphosphate phosphatase 1)
- PGAM1 (phosphoglycerate mutase 1)
- BPGM (bisphosphoglycerate mutase)
- PGAM2 (phosphoglycerate mutase 2)

Pathway: Rapoport-Luebering glycolytic shunt
